# MTHFD2

Organism: Homo sapiens
Source: miEAA, NPInter mature

microRNAs (39):
- hsa-miR-636
- hsa-miR-19a-3p
- hsa-miR-363-3p
- hsa-miR-520h
- hsa-miR-380-3p
- hsa-miR-196a-3p
- hsa-miR-9-3p
- hsa-miR-2116-3p
- hsa-miR-501-3p
- hsa-miR-373-3p
- hsa-miR-32-3p
- hsa-miR-137-3p
- hsa-miR-29b-2-5p
- hsa-miR-30e-3p
- hsa-miR-144-3p
- hsa-miR-19b-2-5p
- hsa-miR-758-3p
- hsa-miR-1263
- hsa-miR-30d-3p
- hsa-miR-219a-2-3p
- hsa-miR-890
- hsa-miR-1208
- hsa-miR-496
- hsa-miR-92b-3p
- hsa-miR-548g-3p
- hsa-miR-629-3p
- hsa-miR-3153
- hsa-miR-150-3p
- hsa-miR-34b-3p
- hsa-miR-383-5p
- hsa-miR-616-3p
- hsa-miR-25-3p
- hsa-miR-3189-3p
- hsa-miR-34c-3p
- hsa-miR-551b-3p
- hsa-miR-888-3p
- hsa-miR-520g-3p
- hsa-miR-219a-1-3p
- hsa-miR-569
